Organism: Drosophila melanogaster
Source: FlyBase phenotype annotations (phenotypic class, or the anatomical structure affected)

Genes whose perturbation gives this phenotype (4):
- Antp (Antennapedia): Antp<hs.PHTA> PMID:1979525
- ash2 (absent, small, or homeotic discs 2): ash2<S112411> (ectopic) PMID:12068954
- E(z) (Enhancer of zeste): E(z)<Trm> PMID:11729158
- wg (wingless): wg<1> PMID:9338778; wg<l-17> PMID:9338778; wg<P> PMID:9338778; 2 more

Further genes annotated to more specific terms (121):
- por (porcupine)
- Sce (Sex combs extra)
- tra (transformer)
- M(3)80 (Minute (3) 80)
- Pcl (Polycomblike)
- Pka-C1 (Protein kinase, cAMP-dependent, catalytic subunit 1)
- put (punt)
- tkv (thickveins)
- corto (corto)
- en (engrailed)
- cos (costa)
- sx (sexcombless)
- N (Notch)
- lolal (lola like)
- DCTN1-p150 (Dynactin 1, p150 subunit)
- mor (moira)
- Pc (Polycomb)
- lin (lines)
- hth (homothorax)
- Ubx (Ultrabithorax)
- ac (achaete)
- unp (unexpanded)
- qm (quemao)
- l(2)gd1 (lethal (2) giant discs 1)
- app (approximated)
- CycC (Cyclin C)
- HDAC1 (Histone deacetylase 1)
- thic (thickened aristae)
- sna (snail)
- ovo (ovo)
- fd96Ca (forkhead domain 96Ca)
- skd (skuld)
- brm (brahma)
- Cdk8 (Cyclin-dependent kinase 8)
- Nab2 (Nuclear polyadenosine RNA-binding 2)
- Poxn (Pox neuro)
- KG01932
- ctp (cut up)
- pfy (puffy)
- l(2)28Aa (lethal (2) 28Aa)
- tta (tetanic)
- ptc (patched)
- lfl (little fly-like)
- RasGAP1 (Ras GTPase activating protein 1)
- sc (scute)
- Sp1 (Sp1)
- trx (trithorax)
- kis (kismet)
- His3
- klu (klumpfuss)
- ph-p (polyhomeotic proximal)
- snf (sans fille)
- ph-d (polyhomeotic distal)
- pygo (pygopus)
- wupA (wings up A)
- dac (dachshund)
- Ir56b (Ionotropic receptor 56b)
- Hcf (Host cell factor)
- RpL15 (Ribosomal protein L15)
- ix (intersex)
- coro (Coronin)
- dachs (dachs)
- mxc (multi sex combs)
- Scm (Sex comb on midleg)
- dpp (decapentaplegic)
- Dipr (Distal into proximal)
- gpp (grappa)
- Hsp83 (Heat shock protein 83)
- Psc (Posterior sex combs)
- Trl (Trithorax-like)
- crm (cramped)
- tra2 (transformer 2)
- scd (sex combs distal)
- su(f) (suppressor of forked)
- hid (head involution defective)
- esc (extra sexcombs)
- rn (rotund)
- cg (combgap)
- H (Hairless)
- Stat92E (Signal-transducer and activator of transcription protein at 92E)
- Asx (Additional sex combs)
- tsh (teashirt)
- U2af38 (U2 small nuclear riboprotein auxiliary factor 38)
- Sb (Stubble)
- dsx (doublesex)
- Np (Notopleural)
- gig (gigas)
- defl (deflated)
- Scr (Sex combs reduced)
- her (hermaphrodite)
- mir-bft (bereft)
- Sy (Stubby)
- dsh (dishevelled)
- Su(var)3-7 (Suppressor of variegation 3-7)
- Gug (Grunge)
- Rala (Ras-like protein A)
- PCNA (Proliferating cell nuclear antigen)
- pb (proboscipedia)
- prt (portabella)
- y (yellow)
- 5-SZ-3716
- bab2 (bric a brac 2)
- sno (strawberry notch)
- vtd (verthandi)
- IKKepsilon (I-kappaB kinase epsilon)
- Ras64B (Ras oncogene at 64B)
- Sxl (Sex lethal)
- eff (effete)
- Polr2A (RNA polymerase II subunit A)
- Vang (Van Gogh)
- neb (nebbish)
- bab1 (bric a brac 1)
- kto (kohtalo)
- Dll (Distal-less)
- ex (expanded)
- wapl (wings apart-like)
- noi (noisette)
- Delta (delta)
- hfp (half pint)
- Dsp1 (Dorsal switch protein 1)
- ss (spineless)

Phenotype: adult prothoracic segment
Any prothoracic segment of the adult.
Identifier: FBbt:00003020
Synonyms: prothorax; t1; thoracic segment 1
Parent terms: is a prothoracic segment; is a adult thoracic segment
Child terms with annotated genes: adult prothoracic sensillum (47); neck (1); adult external prothorax (30); prothoracic leg (104); adult chordotonal organ of prothoracic segment (2); somatic muscle of prothorax (1)
